Relations of Homo sapiens APBA2 in curated interaction databases, through Pathway Commons

APBA2 interacts with AAGAB (IntAct/BioGRID) [PMID 28514442, 33961781]; APBA1 (IntAct/BioGRID) [PMID 28514442, 33961781]; APEX2 (IntAct/BioGRID) [PMID 28514442, 31413325, 33961781]; APLP2 (IntAct) [PMID 31413325]; APP (IntAct/BioGRID/HPRD) [PMID 9890987, 12196555, 12780348, 12972431, 29578633, 31413325]; ARF3 (BioGRID) [PMID 12842896]; ARF4 (BioGRID) [PMID 12842896]; ATG9A (BioGRID) [PMID 34369648]; BET1 (IntAct/BioGRID) [PMID 29568061]; BTRC (IntAct/BioGRID) [PMID 28514442, 33961781]; C2CD4B (BioGRID) [PMID 33961781]; CACNA1B (IntAct) [PMID 29578633]; CAMK2D (IntAct) [PMID 29426014]; CCS (IntAct) [PMID 29578633]; CLSTN1 (IntAct/BioGRID/HPRD) [PMID 12972431, 15037614, 17332754, 29578633]; CLSTN3 (HPRD) [PMID 12972431]; DDX24 (IntAct/BioGRID) [PMID 28514442]; DMWD (IntAct/BioGRID) [PMID 28514442, 33961781]; FBXW11 (IntAct/BioGRID) [PMID 28514442, 33961781]; HERC2 (IntAct/BioGRID) [PMID 28514442, 33961781]; HUNK (IntAct) [PMID 35914814]; IQSEC1 (IntAct/BioGRID) [PMID 28514442, 33961781]; IQSEC2 (IntAct/BioGRID) [PMID 28514442, 33961781]; KLRG2 (IntAct/BioGRID) [PMID 28514442, 33961781]; LRP1 (BioGRID/HPRD) [PMID 10827173].
APBA2 interacts with LRP2 (BioGRID/HPRD) [PMID 10827173]; LRP8 (BioGRID) [PMID 10827173]; MAGEB6 (IntAct/BioGRID) [PMID 32296183]; MAPK6 (IntAct/BioGRID) [PMID 21900206]; NECAB3 (IntAct/BioGRID/HPRD) [PMID 10833507, 12780348, 28514442]; NRXN1 (HPRD) [PMID 11036064]; PLD1 (IntAct/BioGRID) [PMID 28514442]; PSEN1 (IntAct) [PMID 29578633]; PSEN2 (BioGRID) [PMID 12196555]; RECQL4 (BioGRID) [PMID 29229926]; RELA (BioGRID/HPRD) [PMID 10777610]; RLIM (BioGRID) [PMID 33961781]; RNF43 (BioGRID) [PMID 34702444]; SLC31A1 (BioGRID) [PMID 33961781]; SLX4IP (BioGRID) [PMID 31495888]; SP110 (BioGRID) [PMID 31753913]; STXBP1 (BioGRID/HPRD) [PMID 9395480, 15563604]; SYT2 (BioGRID) [PMID 33961781]; TJAP1 (IntAct/BioGRID) [PMID 28514442, 33961781]; TNIP2 (BioGRID) [PMID 27609421]; TRIM41 (IntAct/BioGRID) [PMID 28514442]; TRIM67 (BioGRID) [PMID 36215168]; USP20 (IntAct/BioGRID) [PMID 19615732, 28514442, 32296183, 33961781]; USP33 (IntAct/BioGRID) [PMID 28514442, 33961781]; ZNF518A (IntAct/BioGRID) [PMID 28514442, 33961781].